Disease: PSEUDOHYPOALDOSTERONISM, TYPE IB3, AUTOSOMAL RECESSIVE
Species: Rattus norvegicus
Database: Rat Genome Database disease ontology annotations
Description: This disease is characterized by renal salt wasting and high concentrations of sodium in sweat, stool, and saliva. The disorder involves multiple organ systems and is especially threatening in the neonatal period. Laboratory evaluation shows hyponatremia, hyperkalemia, and increased plasma renin activity with high serum aldosterone concentrations. Respiratory tract infections are common in affected children and may be mistaken for cystic fibrosis. Aggressive salt replacement and control of hyperkalemia results in survival, and the disorder appears to become less severe with age
Identifier: DOID:9006708
Synonyms: autosomal recessive pseudohypoaldosteronism type IB3; PHA1B3
Parent terms: is a autosomal recessive pseudohypoaldosteronism type 1
Evidence codes: ISO sequence orthology

Genes annotated directly (1):
- Scnn1g (sodium channel epithelial 1 subunit gamma): ISO from OMIM; ISO from ClinVar PMID:12473862
